LUCITANIB
Homo sapiens, DGIdb

Targets (12):
- FGF3 (fibroblast growth factor 3): CGI
- FGF4 (fibroblast growth factor 4): CGI
- FGFR1 (fibroblast growth factor receptor 1): inhibitor; CGI, CIViC, ChEMBL, GuideToPharmacology, JAX-CKB, MyCancerGenomeClinicalTrial
- FGFR2 (fibroblast growth factor receptor 2): inhibitor; ChEMBL
- FLT1 (fms related receptor tyrosine kinase 1): inhibitor; ChEMBL, GuideToPharmacology, MyCancerGenomeClinicalTrial
- FLT4 (fms related receptor tyrosine kinase 4): inhibitor; ChEMBL, MyCancerGenomeClinicalTrial
- KDR (kinase insert domain receptor): inhibitor; ChEMBL, GuideToPharmacology, MyCancerGenomeClinicalTrial
- KIT (KIT proto-oncogene, receptor tyrosine kinase): inhibitor; GuideToPharmacology
- PDGFRA (platelet derived growth factor receptor alpha): inhibitor; GuideToPharmacology
- PDGFRB (platelet derived growth factor receptor beta): inhibitor; GuideToPharmacology
- PIK3CA (phosphatidylinositol-4,5-bisphosphate 3-kinase catalytic subunit alpha): JAX-CKB
- RET (ret proto-oncogene): inhibitor; GuideToPharmacology
